Organism: Homo sapiens
Source: miEAA, miRTarBase mature

microRNAs (56):
hsa-miR-7851-3p, hsa-miR-455-3p, hsa-miR-149-3p, hsa-miR-3689b-3p, hsa-miR-450a-1-3p, hsa-miR-6779-5p, hsa-miR-4728-5p, hsa-miR-6722-3p, hsa-miR-5694, hsa-miR-3689a-3p, hsa-miR-6893-5p, hsa-miR-298, hsa-miR-6499-3p, hsa-miR-7977, hsa-miR-3913-5p, hsa-miR-1273h-5p, hsa-miR-6785-5p, hsa-miR-30c-2-3p, hsa-miR-6780a-5p, hsa-miR-7160-5p, hsa-miR-1910-3p, hsa-miR-3612, hsa-miR-6511a-5p, hsa-miR-30c-1-3p, hsa-miR-495-5p,
hsa-miR-383-3p, hsa-miR-30b-3p, hsa-miR-6878-5p, hsa-miR-6808-5p, hsa-miR-7106-5p, hsa-miR-3689c, hsa-miR-6883-5p, hsa-miR-4786-5p, hsa-miR-1909-3p, hsa-miR-3122, hsa-miR-490-3p, hsa-miR-219b-3p, hsa-miR-887-5p, hsa-miR-650, hsa-miR-3160-3p, hsa-miR-558, hsa-miR-6731-5p, hsa-miR-1207-5p, hsa-miR-1827, hsa-miR-8085, hsa-miR-6788-5p, hsa-miR-6799-5p, hsa-miR-940, hsa-miR-6783-5p, hsa-miR-302f,
hsa-miR-6516-5p, hsa-miR-4649-3p, hsa-miR-4487, hsa-miR-3192-5p, hsa-miR-4763-3p, hsa-miR-6513-5p

microRNA set: MORN4
